Disease: cone-rod dystrophy 19
Species: Homo sapiens
Database: GenCC gene-disease validity submissions
Identifier: MONDO:0014372

Genes (1):
- TTLL5 (tubulin tyrosine ligase like 5): moderate (autosomal recessive, Ambry Genetics); strong (autosomal recessive, Labcorp Genetics (formerly Invitae)) PMID:24791901 PMID:27162334; definitive (autosomal recessive, G2P) PMID:24791901 PMID:28173158; strong (autosomal recessive, PanelApp Australia) PMID:24791901 PMID:28356705
